Dissecting Aneurysm
Homo sapiens, Rat Genome Database disease ontology annotations

An aneurysm caused by a tear in the TUNICA INTIMA of a blood vessel leading to interstitial HEMORRHAGE, and splitting (dissecting) of the vessel wall, often involving the AORTA. Dissection between the tunica intima and TUNICA MEDIA causes luminal occlusion. Dissection at the media, or between the media and the outer ADVENTITIA causes aneurismal dilation.

Identifier: DOID:9006045
Synonyms: Blood Vessel Dissection
Parent terms: is a Aneurysm
Child terms with annotated genes: Loeys-Dietz syndrome (13)
Evidence codes: EXP inferred from experiment; IDA direct assay; IEP expression pattern

Genes annotated directly (7):
- AGT (angiotensinogen): EXP from CTD PMID:17502491
- COL1A1 (collagen type I alpha 1 chain): EXP from CTD PMID:8757037
- MMP1 (matrix metallopeptidase 1): IDA PMID:15561045
- SMAD3 (SMAD family member 3): EXP from CTD PMID:21217753
- TGFBR2 (transforming growth factor beta receptor 2): EXP from CTD PMID:16027248
- TGFBR1 (transforming growth factor beta receptor 1): EXP from CTD PMID:22772368
- EDN2 (endothelin 2): IEP PMID:11947982

Further genes annotated to more specific terms (10):
FBN2, FBN1, ABCA3, SMAD2, TGFB2, TMPO, TGFB3, ACOX1, TMPO-AS1, MYLK
